tRNA methylation (GO:0030488)
Saccharomyces cerevisiae, YeastEnrichr library GO Biological Process 2018

Set type: genes annotated to a Gene Ontology biological process

Genes (22):
- ABP140 (tRNA(Thr) (cytosine(32)-N(3))-methyltransferase)
- TRM13 (tRNA:m4X modification enzyme)
- TRM11 (tRNA (guanine-N2-)-methyltransferase)
- GCD14 (tRNA 1-methyladenosine methyltransferase subunit GCD14)
- PPM2 (tRNA methyltransferase PPM2)
- TRM82 (Trm82p)
- MSS1 (Mss1p)
- TRM44 (tRNA (uracil) methyltransferase)
- TYW3 (tRNA methyltransferase TYW3)
- TRM732 (tRNA methylation protein TRM732)
- TRM8 (tRNA (guanine46-N7)-methyltransferase)
- TRM9 (tRNA (carboxymethyluridine(34)-5-O)-methyltransferase)
- TRM3 (tRNA (guanosine(18)-2'-O)-methyltransferase)
- NCL1 (tRNA (cytosine-C5-)-methyltransferase)
- TRM12 (tRNA(Phe) (4-demethylwyosine(37)-C(7)) aminocarboxypropyltransferase)
- TRM7 (tRNA methyltransferase TRM7)
- TRM10 (tRNA (guanine(9)-N(1))-methyltransferase)
- MTO1 (tRNA modification protein MTO1)
- TRM112 (RNA methylation protein TRM112)
- TRM5 (tRNA (guanine) methyltransferase)
- TRM1 (tRNA (guanine26-N2)-dimethyltransferase)
- GCD10 (tRNA 1-methyladenosine methyltransferase subunit GCD10)
